ADAPALENE
Homo sapiens, DSigDB

Evidence: PubChem bioassay activity

Targets (7):
- CYP19A1 (cytochrome P450 family 19 subfamily A member 1)
- ESR1 (estrogen receptor 1): ER Potency (uM) 0.161535 uM; Potency 0.3758 uM; Ratio Potency (uM) 7.00369 uM; Potency 7.5624 uM
- HSPB1 (heat shock protein family B (small) member 1): Ratio Potency (uM) 29.847 uM
- NFE2L2 (NFE2 like bZIP transcription factor 2): Ratio Potency (uM) 11.0044 uM
- NR1H4 (nuclear receptor subfamily 1 group H member 4)
- NR3C1 (nuclear receptor subfamily 3 group C member 1): Potency 10.6822 uM
- USP1 (ubiquitin specific peptidase 1): Potency 79.4328 uM
